Organism: Mus musculus
Source: UniBind robust binding sites (part 2 of 3)
Method: ChIP-seq peaks with a well-placed motif match, within 1000 bases of a transcription start site; from most of the collection's experiments

Genes with a site, most supported first, continued:
Nln, Sgtb, Trappc13, Trim23, Shld3, Adamts6, Kif2a, 3830408C21Rik, AI197445, ENSMUSG00000098836, ENSMUSG00000099323, Pde4d, Plk2, ENSMUSG00000085204, Gm15322, Il6st, Slc38a9, Plpp1, Cdc20b, Mir449c, Snx18, Ndufs4, Itga2, Pelo, Gm10734,
Isl1, Parp8, Gm10732, Paip1, Ccl28, Hmgcs1, Gm3411, ENSMUSG00000072723, Gm26661, Flnb, Pdhb, Cadps, Gm5087, Synpr, Thoc7, Atxn7, Psmd6, Il3ra, Ngly1, Oxsm, Nr1d2, Ube2e1, Ube2e2, Gm49341, Nid2,
Saysd1, Ppp3cb, 1810062O18Rik, Sec24c, Chchd1, ENSMUSG00000097577, Ndst2, Kat6b, Gm23502, Vdac2, ENSMUSG00000098542, Polr3a, 4930572O13Rik, Gm32224, Gm47921, Zcchc24, Anxa11, Arf4, ENSMUSG00000090861, Il17rd, Gm49616, Tasor, Erc2, Wnt5a, Il17rb,
Chdh, Cacna1d, Tkt, Prkcd, Sfmbt1, Nek4, Glt8d1, Spcs1, Pbrm1, Gnl3, Nt5dc2, Sema3g, Bap1, Phf7, Capn7, ENSMUSG00000057606, Hacl1, Btd, Gm49387, Galnt15, Dph3, Oxnad1, Ncoa4, Gm23946, ENSMUSG00000115523,
Glud1, Shld2, Bmpr1a, Wapl, ENSMUSG00000115007, Ccser2, Gpr15lg, Tspan14, Prxl2a, Ero1a, ENSMUSG00000088769, Gm49123, ENSMUSG00000115702, Ddhd1, Mir5131, Gm15222, Cgrrf1, ENSMUSG00000061510, Samd4, ENSMUSG00000115100, Gm18811, Mapk1ip1l, ENSMUSG00000114977, Fbxo34, ENSMUSG00000021846,
Naa30, Pip4p1, Ear-ps4, Gm49076, Arhgef40, Zfp219, Gm49086, Hnrnpc, Chd8, Tox4, Rab2b, Gm26328, Abhd4, Slc7a7, Mmp14, Lrp10, ENSMUSG00000115767, Haus4, Cdh24, Gm17606, Bcl2l2, Gm20521, ENSMUSG00000100162, Carmil3, Ipo4,
Rabggta, Dhrs1, Nop9, Nfatc4, Nynrin, Cbln3, Khnyn, Parp4, Zmym5, 2410022M11Rik, Gja3, Gjb2, Gm8971, Il17d, Lats2, Gm49361, Sap18, Mir3077, Zdhhc20, Micu2, ENSMUSG00000097303, Fgf9, Mtmr6, Amer2, Spata13,
Spryd7, Gm37820, Rnaseh2b, Gucy1b2, Ints6, Gm47074, Msra, Mir124a-1, Mir3078, Kif13b, Hmbox1, Ints9, Extl3, Fbxo16, Elp3, Adam2, Ppp2r2a, ENSMUSG00000093744, Stc1, ENSMUSG00000114833, Chmp7, Ccar2, Sorbs3, Gm49417, Slc39a14,
Polr3d, Mir320, Hr, Nudt18, Xpo7, Fndc3a, Rcbtb2, Rb1, Itm2b, Esd, Zc3h13, Cog3, Tpt1, Gm4285, Tsc22d1, 1700108F19Rik, Enox1, Dgkh, Vwa8, Zfp957, Rgcc, Naa16, Kbtbd6, Wbp4, Elf1,
Sugt1, ENSMUSG00000097927, Pcdh17, Diaph3, Tdrd3, Gm48962, Klhl1, ENSMUSG00000115242, Bora, Mzt1, Klf5, Klf12, Tbc1d4, Uchl3, Lmo7, ENSMUSG00000053821, Mir5130, Kctd12, Fbxl3, Mycbp2, Pou4f1, Ndfip2, Gm48971, Slitrk1, Slitrk5,
Mir17hg, Gpr180, Sox21, Sox21os1, Abcc4, Dnajc3, Ipo5, Farp1, Dock9, Gpr183, Tm9sf2, ENSMUSG00000085615, ENSMUSG00000090674, ENSMUSG00000075465, Pcca, Ggact, 4930594M22Rik, Itgbl1, Ghr, Oxct1, ENSMUSG00000087221, Ttc33, ENSMUSG00000087532, Ptger4, ENSMUSG00000098281,
Wdr70, Cplane1, Nipbl, Nadk2, 4930556M19Rik, Amacr, Tars1, Sub1, Zfr, Golph3, 1810049J17Rik, ENSMUSG00000088133, Gm49161, ENSMUSG00000115261, ENSMUSG00000097452, Myo10, ENSMUSG00000115012, Dap, ENSMUSG00000107924, Cpq, Mtdh, Laptm4b, Matn2, 4930413F20Rik, Nipal2,
Kcns2, Stk3, Osr2, Vps13b, Cox6c, Fbxo43, ENSMUSG00000115811, Rnf19a, Pabpc1, Ywhaz, Gm34529, Grhl2, Gm16136, Gm15940, Ubr5, Gm49312, Klf10, Gm35248, Atp6v1c1, Baalc, Fzd6, ENSMUSG00000097875, Slc25a32, Dcaf13, Rims2,
Zfpm2, Oxr1, ENSMUSG00000097232, Gm24751, Gm49438, Gm49439, Gm49452, Eif3e, Eny2, Nudcd1, Ebag9, Sybu, 4930548G14Rik, Rad21, Taf2, Dscc1, Deptor, Gm9920, ENSMUSG00000101568, Has2os, Zhx2, Gm16006, Zhx1, Gm29394, Ntaq1,
Fbxo32, Gm15943, Gm24041, Tmem65, Gm48947, Lratd2, ENSMUSG00000097493, Gm49014, Cyrib, Asap1, Adcy8, St3gal1, Zfat, ENSMUSG00000093387, Gm49422, Peg13, Chrac1, Ago2, Dennd3, ENSMUSG00000099958, Adgrb1, ENSMUSG00000093340, Arc, 4933427E11Rik, Jrk,
Top1mt, Mafa, Gm9568, Gsdmd, Zfp623, Zfp707, Sack1h, Scrib, Puf60, Nrbp2, Plec, Sharpin, Maf1, Hsf1, Bop1, Fbxl6, Slc52a2, Adck5, Cpsf1, Tonsl, Kifc2, Zftraf1, Ppp1r16a, Lrrc24, Arhgap39,
Commd5, Zfp647, Gm35933, Gm20688, Myh9, Pvalb, Kctd17, C1qtnf6, Gm36738, ENSMUSG00000116260, Card10, Cdc42ep1, ENSMUSG00000097085, Sh3bp1, Gm49510, Triobp, H1f0, Gm49544, Micall1, Polr2f, 1700088E04Rik, Gm10863, Pick1, Gm49486, Tmem184b,
Gm49593, Kdelr3, Josd1, ENSMUSG00000064409, Sun2, Gm16576, Dnal4, Cbx7, ENSMUSG00000116125, Tab1, Mgat3, ENSMUSG00000115962, Atf4, Grap2, Mir6957, Sack1f, Mrtfa, 4930483J18Rik, Slc25a17, Ep300, ENSMUSG00000080527, ENSMUSG00000103520, Zc3h7b, Gm17597, Gm49476,
Csdc2, Snu13, Ccdc134, Srebf2, Smim45, Septin3, Pheta2, Gm49435, Gm20324, Tcf20, Rrp7a, Cyb5r3, Gm49463, A4galt, Arfgap3, Ttll1, Samm50, Parvb, Rtl6, ENSMUSG00000116409, Arhgap8, Gm20556, 5031439G07Rik, Siral2, Fbln1,
Atxn10, Wnt7b, Lncppara, Mirlet7b, Mirlet7c-2, Ppara, Celsr1, ENSMUSG00000089680, Cerk, ENSMUSG00000086424, ENSMUSG00000115880, B230214G05Rik, Trabd, 1810021B22Rik, Mapk12, Mapk11, Mir6958, Ppp6r2, Sbf1, Chkb, ENSMUSG00000079242, Gm44502, Mapk8ip2, Kif21a, Abcd2,
Slc2a13, Cntn1, Gm49420, Prickle1, Twf1, Tmem117, Ano6, ENSMUSG00000097643, Arid2, Scaf11, Slc38a1, Slc38a2, Gm38144, Rpap3, Rapgef3os1, Rapgef3, Slc48a1, Hdac7, Tmem106c, Col2a1, Asb8, H1f7, Ccnt1, ENSMUSG00000091050, Cacnb3,
Arf3, Kmt2d, Gm49437, ENSMUSG00000116506, Lmbr1l, ENSMUSG00000116223, Tuba1a, Gm49450, 4930578M01Rik, Tuba1c, Spats2, Kcnh3, Prpf40b, Tmbim6, Aqp6, Asic1, Smarcd1, Cers5, Lima1, Gm49494, Atf1, Gm5475, Letmd1, ENSMUSG00000097827, Csrnp2,
Pou6f1, Gm49492, Dazap2, ENSMUSG00000097093, Smagp, Cela1, Galnt6, Slc4a8, Fignl2, Acvr1b, Tamalin, A330009N23Rik, Gm49499, Mir1941, Krt7, Gm671, Krt88, Krt82, Krt8, Gm36026, Tns2, Spryd3, Zfp740, Rarg, Slc61a1,
Pfdn5, Sp1, Pcbp2, Map3k12, ENSMUSG00000052414, Atf7, ENSMUSG00000036305, Atp5mc2, Mir688, Hnrnpa1, Pde1b, Zfp263, Naa60, Gm20695, ENSMUSG00000005983, Ift38, ENSMUSG00000103481, Crebbp, Adcy9, Ubald1, Mgrn1, Smim22, Gm42477, Glyr1, Ubn1,
Ppl, Nagpa, Eef2kmt, ENSMUSG00000084573, Hapstr1, Tekt5, Clec16a, Socs1, Litaf, Txndc11, ENSMUSG00000076258, Zc3h7a, ENSMUSG00000085732, Cpped1, 1700003L19Rik, Bfar, Pphln1-ps1, Pla2g10, Pla2g10os, Ntan1, ENSMUSG00000099314, Mpv17l, Pdxdc1, Nde1, Marf1,
Abcc1, Snai2, Cebpd, Pkp2, Yars2, Dnm1l, Top3b, Gm49595, Mapk1, Ube2l3, Tmem191, Crkl, Klhl22, ENSMUSG00000116777, Dgcr2, Gm20518, Slc25a1, Dgcr6, Dgcr8, Arvcf, Gnb1l, Rtl10, Gp1bb, Septin5, Gm49601,
Hira, Mrpl40, B3gnt5, Klhl24, Yeats2, Gm16618, Alg3, Eef1akmt4, Eef1ece2, Eif4g1, Chrd, Thpo, Gm22741, Vps8, 2510009E07Rik, Map3k13, 1300002E11Rik, Igf2bp2, Tra2b, Etv5, Gm15651, Dgkg, Rtp4, Lpp, Trp63,
Gmnc, Ccdc50, 4632428C04Rik, Gm20040, ENSMUSG00000101888, Atp13a3, Tmem44, Pigz, Gm49731, Ncbp2, Ncbp2as2, Senp5, Rnf168, Ubxn7, Pcyt1a, Tfrc, Tnk2os, Muc20, Fyttd1, Rubcn, Iqcg, Rpl35a, Lmln, Snx4, Zfp148,
1700007L15Rik, Slc12a8, Heg1, Gm15657, Hacd2, ENSMUSG00000116840, Slc49a4, Hspbap1, Kpna1, ENSMUSG00000086324, Ildr1, Slc15a2, Iqcb1, Eaf2, 4930565N06Rik, Stxbp5l, Lrrc58, Gsk3b, Timmdc1, Arhgap31, Igsf11, Lsamp, Mir6540, Zdhhc23, Naa50,
Atp6v1a, Usf3, Sidt1, Spice1, Cfap44, Boc, Mir3081, Rmp64, Abhd10, ENSMUSG00000088083, Gm49771, Retnlb, Cip2a, Dzip3, Ift57, Bbx, 1700116B05Rik, Nfkbiz, Nxpe3, Zbtb11, ENSMUSG00000102101, Pcnp, Trmt10c, Dcbld2, ENSMUSG00000086827,
St3gal6, Crybg3, ENSMUSG00000089685, Nsun3, Gm25986, Stx19, 4930453N24Rik, Zfp654, Cggbp1, Chmp2b, ENSMUSG00000045178, Robo2, Hspa13, 4930578N18Rik, Nrip1, Mir99ahg, Cxadr, Btg3, Jam2, ENSMUSG00000088249, Gm49228, Adamts1, Usp16, Cct8, B130034C11Rik,
Grik1, ENSMUSG00000116885, Krtap13-22, Krtap13-1, 4930553J12Rik, Krtap13-24, Krtap15-1, Krtap14, Krtap11-1, Tiam1, Sod1, Scaf4, Eva1c, Paxbp1, 4931406G06Rik, Gm49614, Gm15966, Ifnar2, Il10rb, ENSMUSG00000116782, Ifngr2, Itsn1, Atp5po, ENSMUSG00000087190, ENSMUSG00000051297,
Clic6, Runx1, Cbr3, ENSMUSG00000116927, Hlcs, Ripply3, Vps26c, Dyrk1a, Ets2, 1600002D24Rik, Psmg1, Brwd1, ENSMUSG00000117289, Hmgn1, Lca5l, Fam3b, ENSMUSG00000023795, Scaf8, Gm21926, Gm7043, Tfb1m, 1700102H20Rik, Gm41517, Arid1b, Tmem242,
Zdhhc14, Tmem181a, Dynlt1a, Dynlt1b, Dynlt1c, Ezr, Gm49717, Rsph3b, Gm49719, Unc93a2, Rsph3a, Gm1604a, Rnaset2a, Gm49673, Prr18, T2, Pde10a, ENSMUSG00000089907, Gm37402, Agpat4, Slc22a1, Airn, Igf2r, ENSMUSG00000089525, Wtap,
Sod2, ENSMUSG00000085705, Afdn, Tcte2, Gm49936, Dact2, Gm34510, Gm34567, Smoc2, Wdr27, 1600012H06Rik, Gm5091, ENSMUSG00000116851, ENSMUSG00000116718, Gm49669, Tbp, Psmb1, Prdm9, Chd1, Rgmb, Ppp2r1a, Gm49761, Zfp945, Zfp213, Pkmyt1,
Paqr4, Kremen2, Flywch1, Gm16275, Gm15947, ENSMUSG00000117488, Atp6v0c, Tbc1d24, ENSMUSG00000085185, Ntn3, Ccnf, Abca3, Abca17, Eci1, Pgp, Caskin1, Pkd1, Zfp598, Tbl3, Nme3, Jpt2, Tmem204, Clcn7, Tsr3, Gnptg,
Tpsg1, Fbxl16, Jmjd8, Rhot2, Mcrip2, Prr35, Capn15, 1700022N22Rik, Pgap6, Arhgdig, Neurl1b, Ergic1, Crebrf, Gm50295, Itpr3, Grm4, Hmga1, Gm49774, Nudt3, Gm49741, Rps10, ENSMUSG00000087387, Gm49804, Pacsin1, ENSMUSG00000086485,
Bltp3a, Anks1, Tcp11, Gm50238, Zfp523, ENSMUSG00000117171, Gm49874, ENSMUSG00000002250, Rpl10a, Gm49889, Tead3, Clps, Mapk14, Mapk13, Brpf3, Gm49864, Kctd20, ENSMUSG00000117080, Stk38, Srsf3, Gm16196, ENSMUSG00000117007, ENSMUSG00000117050, Rab44, ENSMUSG00000117592,
Mtch1, Pim1, Gm26885, Tbc1d22bos, Rnf8, ENSMUSG00000098374, ENSMUSG00000117376, Cmtr1, ENSMUSG00000086534, Gm50017, Gm22327, Gm50018, Zfand3, Gm50019, Gm50245, Glp1r, Gm50249, Abcg1, Slc37a1, ENSMUSG00000118295, Pde9a, ENSMUSG00000013562, ENSMUSG00000084600, Zfp763, Zfp563,
Zfp81, Adamts10, Zfp414, Rgl2, H2-K2, H2-K1, Ring1, Mir219a-1, Gm26940, Mir219c, Brd2, H2-DMa, Gm20462, Pbx2, Zbtb12, Slc44a4, Lsm2, ENSMUSG00000073415, Vars1, Clic1, Csnk2b, Gpank1, D17H6S53E, Gm20522, Tnf,
Atp6v1g2, Nfkbil1, Ddx39b, Gm22589, H2-D1, H2-Q1, H2-Q2, H2-Q3, Vars2, Ddr1, Flot1, Tubb5, Mdc1, 2310061I04Rik, Gm16279, Abcf1, H2-T24, H2-T13, ENSMUSG00000092457, Trim39, Trim10, Trim31, Gabbr1, Gm49834, Cd2ap,
Tnfrsf21, Rcan2, Enpp4, Clic5, Gm49872, ENSMUSG00000096425, Nfkbie, Slc35b2, Hsp90ab1, Mrpl14, Tmem63b, F630040K05Rik, Gm41584, Vegfa, ENSMUSG00000117287, Rsph9, Mad2l1bp, Gtpbp2, Polr1c, Yipf3, Lrrc73, Srf, Mea1, Klhdc3, Ppp2r5d,
Pex6, Pex39, Ubr2, AI661453, Cimip3, Ccnd3, Tfeb, Mdfi, 1700122O11Rik, ENSMUSG00000021545, A730006G06Rik, Nfya, Oard1, Lrfn2, Gm22978, ENSMUSG00000117009, Plcl2, Rab5a, Gm6919, Ckb-ps1, Zfp959, Mpnd, Plin5, Sema6b, Dpp9,
Znrf4, Safb2, Safb, Micos13, Rpl36, Ranbp3, Vmac, Nrtn, Dus3l, Mllt1, Clpp, Khsrp, Crb3, Gpr108, Fer, A930002H24Rik, ENSMUSG00000080455, AU016765, Man2a1, Gm17133, Tmem232, Ppp4r1, Ralbp1, Washc1, Ddx11,
Mtcl1, Gm49937, Rab12, Gm36201, L3mbtl4, Gm15974, Zbtb14, ENSMUSG00000117069, Akain1, ENSMUSG00000096988, Dlgap1, Gm9320, Gm49902, Myl12b, Myl12a, Gm49909, Spdyaos, Wdr43, ENSMUSG00000117637, Clip4, Ypel5, Memo1, Dpy30, Spast, Yipf4,
Birc6, Gm6276, Crim1, ENSMUSG00000117648, Fez2, Vit, Strn, Cdc42ep3, Gm17315, Rmdn2, Gm33055, Gm37555, Gm49985, Atl2, Arhgef33, Gm10190, Sos1, Cdkl4, Map4k3, ENSMUSG00000054957, Pkdcc, Gm24240, Rpl21-ps7, Cox7a2l, Gm49967,
ENSMUSG00000117393, Thada, Ppm1b, 1110020A21Rik, Six3os1, ENSMUSG00000098920, ENSMUSG00000099332, Prkce, Epas1, Atp6v1e2, Socs5, Mcfd2, Ttc7, 4833418N02Rik, ENSMUSG00000117414, Epcam, Gm50040, Fbxo11, 1700116H05Rik, Foxn2, Ppp1r21, Ston1, Nrxn1, Jcad, Gm10556,
Zfp438, Epc1, Mir1893, Gm28529, Rab18, Mpp7, Wac, ENSMUSG00000117505, Thoc1, Esco1, Snrpd1, Cables1, Mir1901, ENSMUSG00000097440, Gprasp3, Riok3, Rmc1, Npc1, Cabyr, Osbpl1a, Gm49970, ENSMUSG00000117536, Gm29992, Gm50097, Kctd1,
Gm7720, Dsc2, Dsg2, B4galt6, Asxl3, Nol4, Zfp397, Zfp24, Galnt1, Fhod3, ENSMUSG00000054745, Celf4, Gm24246, Wdr33, Lims2, Iws1, Map3k2, Ercc3, Bin1, Gypc, Nrep, Gm10549, Epb41l4a, Apc, Srp19,
Reep5, Pkd2l2, Fam13b, Kdm3b, Egr1, Ctnna1, Sil1, Gm50149, Snhg4, Sting1, Ube2d2a, Gm50399, Gm41693, ENSMUSG00000118358, C330008A17Rik, Pura, Cystm1, Pfdn1, Hbegf, Ankhd1, Tmco6, Pcdhgc4, Gm38182, Diaph1, Hdac3,
Rell2, Fchsd1, Pcdh1, Rnf14, Ndfip1, Arhgap26, Nr3c1, Prelid2, Plac8l1, Rbm27, Gm4013, Tcerg1, Gpr151, Dpysl3, Jakmip2, Dcp2, Mcc, A930012L18Rik, Kcnn2, ENSMUSG00000098284, Gm38337, Trim36, ENSMUSG00000103616, Ap3s1, Atg12,
Gm5095, Dmxl1, Tnfaip8, Hsd17b4, Snx2, Cep120, 9330117O12Rik, ENSMUSG00000104521, Gm37828, Gm24514, Gramd2b, Phax, Aldh7a1, Marchf3, C330018D20Rik, Prrc1, Ctxn3, Ccdc192, 1700066O22Rik, 2210409D07Rik, Gm19519, Slc12a2, Isoc1, Chsy3, Synpo,
Ndst1, Arsi, Slc6a7, Hmgxb3, ENSMUSG00000093026, Mir378a, Arhgef37, Csnk1a1, ENSMUSG00000097324, Pcyox1l, Ablim3, Adrb2, Gm9949, Txnl1, Gm19076, Prdx1-ps, Onecut2, Fech, Gm50338, Atp8b1, Gm50352, Gm50368, Nedd4l, Malt1, ENSMUSG00000117992,
Gm50234, Gm50143, Mppe1, Tubb6, Afg3l2, Prelid3a, Spire1, Psmg2, Cep76, Ptpn2, Ldlrad4, ENSMUSG00000117891, Mc5r, Gm50260, Poli, Mbd2, Dcc, ENSMUSG00000117984, Smad4, Me2, Mapk4, Gm9925, Cxxc1, Myo5b, Acaa2,
ENSMUSG00000088689, Gm23119, ENSMUSG00000088144, Dym, 2010010A06Rik, Smad7, Gm20544, Zbtb7c, Smad2, Ier3ip1, ENSMUSG00000117732, A330094K24Rik, Haus1, ENSMUSG00000090451, Gm50195, Hsbp1l1, Slc66a2, Nfatc1, Atp9b, ENSMUSG00000117888, Gm50413, ENSMUSG00000118225, Cndp2, Socs6, Lrp5,
Gm50375, Kmt5b, Aldh3b2, ENSMUSG00000024869, Gm16312, Nudt8, 4833408A19Rik, Cdk2ap2, Pitpnm1, Tmem134, Coro1b, ENSMUSG00000097233, Carns1, Tbc1d10c, Ppp1ca, Gm50251, Gm50230, Clcf1, ENSMUSG00000093346, ENSMUSG00000117873, Ssh3, Grk2, Kdm2a, Lrfn4, Rce1,
Rbm14, Gm21992, Ccs, Ccdc87, Actn3, Zdhhc24, Mrpl11, Npas4, Brms1, Rab1b, Pacs1, Tsga10ip, 4930481A15Rik, Drap1, AI837181, ENSMUSG00000117966, Cfl1, Snx32, Ovol1, ENSMUSG00000117861, Ap5b1, Ehbp1l1, Gm16538, Fam89b, ENSMUSG00000043488,
Pola2, Capn1, Arl2, Mir194-2, Cdc42bpg, Men1, Map4k2, Rasgrp2, Nrxn2, Gm53015, Esrra, Kcnk4, Gpr137, Bad, Fkbp2, Vegfb, Macrod1, Cox8a, Mark2, Zfta, Plaat5, ENSMUSG00000118280, Chrm1, 9830166K06Rik, Taf6l,
Hnrnpul2, Bscl2, Ints5, Tut1, Ahnak, Gm50346, Fads2, Fads1, Mir6993, ENSMUSG00000064032, Fen1, Tmem258, Dagla, Sdhaf2, Cpsf7, Tmem216, Vps37c, Tmem109, Prpf19, Ms4a10, Gm6501, Stx3, Osbp, Dtx4, Fam111a,
Zfp91, Lpxn, Gm44505, Psat1, Gnaq, Gna14, Gm50276, Rfk, Pcsk5, Carnmt1, Zfand5, Gm50136, Smc5, Tjp2, Fxn, Pip5k1bos, Pabir1, Pip5k1b, ENSMUSG00000117979, Zng1, Dmrt3, Smarca2, Vldlr, Rfx3, Gm28228,
Plpp6, Spata6l, Cdc37l1, Rcl1, Insl6, Ermp1, Brd10, Uhrf2, Rpl31-ps20, Cstf2t, Sgms1, Sgms1os1, Minpp1, Gm54639, Papss2, Pten, Rnls, Stambpl1, Lipa, Slc16a12, Pank1, A830019P07Rik, Pcgf5, Gm47735, Fgfbp3,
Btaf1, Marchf5, Cpeb3, Hhex, Gm38345, Exoc6, Cep55, ENSMUSG00000069554, Slc35g1, Cyp2c52-ps, Sorbs1, Aldh18a1, Ccnj, Zfp518a, Mir8092, Rrp12, Mms19, Ubtd1, Ankrd2, Avpi1, Zfyve27, R3hcc1l, Hps1, Gm16244, Cnnm1,
Gm47936, Got1, Gm19179, Nkx2-3, Slc25a28, BC037704, Entpd7, Cutc, Cox15, Dnmbp, Erlin1, Scd2, Sec31b, Lzts2, Sfxn3, Pdzd7, Npm3, Gm15491, Oga, Kcnip2, Pprc1, Nfkb2, Fbxl15, Slc68a1, Calhm2,
Neurl1a, Sh3pxd2a, Slk, Gsto2, Sorcs3, 1700054A03Rik, Add3, Mxi1, Smndc1, ENSMUSG00000117768, Gm16298, Pdcd4, Adra2a, Gpam, ENSMUSG00000118099, Casp7, Plekhs1, Dclre1a, Nhlrc2, Ccdc186, Vwa2, Gm50285, Pnliprp1, Shtn1, Pdzd8,
ENSMUSG00000110210, Emx2, Emx2os, Eif3a, Prdx3, Zfp950, Csf2ra, Fam171a1, Nmt2, Rpp38, Suv39h2, Fam107b, Gm13183, Bend7, Ucma, Optn, Nudt5, Cdc123, Proser2, Echdc3, Usp6nl, Gm38386, Gm37975, Il15ra, Ankrd16,
Fbh1, Gm37811, C1ql3, Gm37356, Rsu1, Gm13270, Hacd1, Mllt10, Commd3, Otud1, Etl4, Gm13377, Pdss1, ENSMUSG00000069136, Abi1, Nxph2, Arrdc1, Zmynd19, Dph7, Pnpla7, Mrpl41, Nsmf, ENSMUSG00000092845, Mir7664, Nrarp,
Tubb4b, Ndor1, Tmem203, Tprn, Grin1, Sapcd2, Npdc1, Abca2, Edf1, Ajm1, Camsap1, Ubac1, Nacc2, Gpsm1, Dnlz, ENSMUSG00000086779, Card9, Notch1, Agpat2, Slc2a6, Adamtsl2, Vav2, Brd3, Rxra, Ppp1r26,
Mrps2, Ralgds, Setx, Ntng2, 6530402F18Rik, Med27, Prrt1b, Odf2, Zdhhc12, Zer1, Tbc1d13, Lrrc8a, ENSMUSG00000100747, Nup188, Dolk, Dolpp1, Crat, Ptpa, ENSMUSG00000075416, Mir3089, Tor1a, BC005624, Usp20, Ncs1, Ass1,
Fubp3, Abl1, Gm13427, LOC139307843, Gm13442, Plpp7, Bbln, Naif1, Eeig1, Fpgs, 6330409D20Rik, Tor2a, Stxbp1, ENSMUSG00000085397, Niban2, Gm13523, Lrsam1, Rpl12, ENSMUSG00000085087, Angptl2, Ralgps1, Zbtb34, Zbtb43, ENSMUSG00000086939, C230014O12Rik,
Mapkap1, Phf19, Gm13448, ENSMUSG00000085599, Rab14, Gsn, Stom, Gm13446, Morn5, Ndufa8, Rc3h2, Strbp, Dennd1a, Nr6a1, Olfml2a, Golga1, Ppp6c, Mir5129, Zeb2, Zeb2os, ENSMUSG00000098566, Lypd6b, Lypd6, Rnd3, Nmi,
Rif1, Fmnl2, Prpf40a, Gm13518, Gpd2, ENSMUSG00000054181, Galnt5, Acvr1c, Tanc1, Wdsub1, ENSMUSG00000086603, Marchf7, Rbms1, Cobll1, ENSMUSG00000086881, Stk39, Cers6, Fastkd1, Phospho2, Cfap210, Ubr3, Erich2, Erich2os, Gad1, Gad1os,
Gorasp2, Gm26558, Tlk1, Dcaf17, Mettl8, Cybrd1, Dync1i2, Pdk1, Map3k20, Cdca7, Sp9, Gpr155, ENSMUSG00000087176, Wipf1, Atp5mc3, Hoxd10, Hoxd8, Hoxd3, Mtx2, ENSMUSG00000082152, Hnrnpa3, Gm24574, Agps, Rbm45, Osbpl6,
Zfp385b, Itga4, Neurod1, Pde1a, Dnajc10, Nckap1, Zc3h15, Itgav, Med19, Tmx2, Gm28635, Zdhhc5, Clp1, ENSMUSG00000097187, Serping1, Slc43a1, Cnot12, Or8u10, Or12e9, Ptprj, Fnbp4, Celf1, Madd, Ddb2, Arhgap1,
Ambra1, Mapk8ip1, Chst1, 4631405J19Rik, Prdm11, Trp53i11, Tspan18, 2810002D19Rik, Lrrc4c, Iftap, Rag1, Traf6, ENSMUSG00000085417, Slc1a2, Cat, Gm13996, Caprin1, Lmo2, A930018P22Rik, ENSMUSG00000087473, Qser1, Eif3m, ENSMUSG00000084870, ENSMUSG00000074981, Lgr4,
Ano3, Lpcat4, Katnbl1, ENSMUSG00000105420, Gm26505, Gm13966, Scg5, Arhgap11a, Dph6, Gm13972, G630016G05Rik, ENSMUSG00000086328, ENSMUSG00000086462, Spred1, Gm13986, Gpr176, Srp14, ENSMUSG00000084028, Pak6, Inafm2, Bahd1, Rmdn3, Ppp1r14d, Spint1, Oip5os1,
Nusap1, Oip5, Itpka, Ltk, Tyro3, Vps39, Cdan1, Epb42, Map1a, Gm14978, Ckmt1, Pdia3, Catsper2, Ell3, Serf2, Golm2, Gm14019, Ctdspl2, Mageb3, Sord, Shf, Gatm, Spata5l1, Sqor, Sema6d,
Myef2, Shc4, Eid1, Secisbp2l, Gabpb1, ENSMUSG00000098024, Usp50, Blvra, Ncaph, Stard7, ENSMUSG00000103957, Gm52974, Kcnip3, Prom2, Acoxl, Bcl2l11, Anapc1, Tmem87b, Zc3h8, Chchd5, Il1bos, Nop56, Snord110, Vps16, Pced1a,
Ptpra, Mrps26, 4930473A02Rik, Ubox5, Fastkd5, Lzts3, Ddrgk1, Itpa, Dnaaf9, Cenpb, Spef1, Cdc25b, Ap5s1, Rnf24, Smox, 5330413P13Rik, Cds2, Shld1, Gm38455, Chgb, Crls1, Gm14104, ENSMUSG00000086478, Pak5, Ankef1,
Gm36967, ENSMUSG00000082849, Jag1, Btbd3, Tasp1, Macrod2, Flrt3, Kif16b, Dstn, Gm11687, Ovol2, ENSMUSG00000084837, Kat14, Pet117, Smim26, Gm11763, A930019D19Rik, Ralgapa2, Kiz, A530006G24Rik, 9030622O22Rik, Foxa2, Napb, Acss1, E130215H24Rik,
Vsx1, Entpd6, Pygb, Nanp, Nsfl1c, Fkbp1a, ENSMUSG00000087433, Tmem74b, Psmf1, Mir1953, Slc52a3, Scrt2, Srxn1, Tbc1d20, Sox12, Id1, Bcl2l1, Mylk2, Ttll9, Hck, Pofut1, Plagl2, Kif3b, Asxl1, 2500004C02Rik,
ENSMUSG00000079001, Dnmt3b, ENSMUSG00000079000, Efcab8, 1700003F12Rik, E2f1, Zfp341, ENSMUSG00000097602, Chmp4b, a, Ahcy, ENSMUSG00000109877, Trp53inp2, Ggt7, Acss2, Trpc4ap, Mmp24os1, Cep250, Ergic3, 6430550D23Rik, Spag4, Cpne1, Rbm12, Gm28036, Rbm39,
Phf20, Cnbd2, Scand1, Epb41l1, Dlgap4, Myl9, Tgif2, 5730471H19Rik, Rab5if, 5430405H02Rik, Ndrg3, Dsn1, Rbl1, Nnat, ENSMUSG00000077990, Tti1, Rprd1b, Ralgapb, ENSMUSG00000104628, Gm14221, Plcg1, Zhx3, Lpin3, Gm16751, Gm14241,
Gm29229, Ptprt, 9430021M05Rik, Gm11454, Oser1, ENSMUSG00000099632, Gdap1l1, Fitm2, ENSMUSG00000053353, R3hdml, Gm25881, Serinc3, 0610039K10Rik, Ccn5, Sys1, Gm14302, Gm20458, Dbndd2, Snx21, Acot8, Zswim3, Ctsa, Neurl2, Slc35h1, Elmo2,
Slc2a10, Zmynd8, ENSMUSG00000085274, ENSMUSG00000085129, Prex1, Trp53rkb, Arfgef2, Cse1l, Ddx27, B4galt5, Rnf114, Snai1, Ube2v1, Cebpb, Gm14321, Ptpn1, Pard6b, Atp9a, Sall4, Gm14261, Tshz2, Bcas1, Pfdn4, Gm16796, Gm14641,
Bmp7, Rae1, Rbm38, Gm20490, Zbp1, Pmepa1, Pmepa1os, Ctsz, Edn3, Zfp931, Ppp1r3d, Fam217b, Cdh4, Taf4, 4921531C22Rik, Lsm14b, Gm17180, Hrh3, Lama5, Rbbp8nl, Gata5, Slco4a1, Ntsr1, Mrgbp, Ogfr,
Col9a3, Gid8, Dido1, ENSMUSG00000085428, Nkain4, Gm14341, Arfgap1, Fndc11, Dnajc5, Zfp512b, Samd10, Myt1, Polr3k, Hnf4g, Zc2hc1a, Stmn2, C230057A21Rik, Mrps28, Tpd52, Zbtb10, ENSMUSG00000088229, C030034L19Rik, Zfp704, Pag1, Slc10a5,
Gm38303, Zfand1, Snx16, Ca2, Ythdf3, Mir124-2hg, Mir124a-2, Bhlhe22, Gm30341, Mtfr1, ENSMUSG00000082766, Gyg1, Tbl1xr1, Gm38324, Nceh1, Fndc3b, Pld1, Tnik, Eif5a2, 1700112D23Rik, Egfem1, Mecom, ENSMUSG00000085702, Gpr160, Prkci,
Zmat3, Gm36990, Fxr1, Gm43077, Gm42695, Atp11b, Dcun1d1, ENSMUSG00000085655, Zfp267, Anxa5, 1810062G17Rik, Mir7009, Ccna2, Bbs7, Bltp1, ENSMUSG00000094007, Afg2a, Nudt6, Spry1, Gm42922, Gm43414, ENSMUSG00000105516, Hspa4l, Plk4, Abhd18,
6430590A07Rik, Pgrmc2, Jade1, Gm2328, Elf2, 4930577N17Rik, Mgarp, Naa15, Rab33b, Gm38160, Setd7, 5031434O11Rik, Gm38200, Maml3, Gm30074, Foxo1, Gm20402, Cog6, ENSMUSG00000085174, Nhlrc3, Proser1, Exosc8, Alg5, Ccna1, 4931419H13Rik,
Spart, Gm42607, Nbea, Wwtr1, Rnf13, Pfn2, Tsc22d2, Serp1, Eif2a, Selenot, Igsf10, Mbnl1, Gm34240, Vmn2r2, Tiparp, 4931440P22Rik, Mir8120, ENSMUSG00000103620, Veph1, Shox2, Rsrc1, Gm10292, Schip1, Ppm1l, Bche,
Serpini1, Pdcd10, Gm37256, Golim4, Gm18428, Gm24150, Fnip2, 4930589L23Rik, Etfdh, 4930579G24Rik, ENSMUSG00000087123, Pdgfc, Asic5, Map9, ENSMUSG00000102137, Tlr2, Fhdc1, ENSMUSG00000074513, Fbxw7, Glt28d2, Gm37240, ENSMUSG00000106508, Sh3d19, Mab21l2, Dclk2,
Fcrl1, Ntrk1, Insrr, Hdgf, Mettl25b, Isg20l2, Naxe, Mef2d, ENSMUSG00000097428, ENSMUSG00000097280, Smg5, Lmna, Mir1905, Rab25, Arhgef2, ENSMUSG00000093390, Rxfp4, Khdc4, Gm43714, Rit1, Ash1l, Dap3, Rusc1, ENSMUSG00000105204, Clk2,
Mtx1, Krtcap2, Trim46, Slc50a1, Efna1, Gm22642, ENSMUSG00000086389, Efna4, ENSMUSG00000097004, Zbtb7b, Adar, Ube2q1, 4632404H12Rik, Il6ra, Gm42809, Atp8b2, Ltap1, Ubap2l, Gm53012, Tpm3, Jtb, Crtc2, Dennd4b, Slc27a3, Ilf2,
Chtop, S100a14, S100a16, S100a11, Them5, Mrpl9, Oaz3, Celf3, Snx27, Rfx5, Pi4kb, Psmd4, Vps72, Tmod4, Sema6c, Cdc42se1, Mllt11, Cers2, ENSMUSG00000093424, Arnt, Golph3l, Gm42671, Adamtsl4, Rprd2, Anp32e,
Otud7b, H4c14, Gm38227, ENSMUSG00000074398, Polr3gl, Lix1l, Rbm8a, 6330549D23Rik, Pex11b, Gm42957, Ankrd35, Bcl9, Chd1l, Gm43075, Prkab2, Reg4, Gm42821, ENSMUSG00000085121, Gdap2, Wdr3, Tent5c, ENSMUSG00000053957, Man1a2, Ptgfrn, Slc22a15,
Nhlh2, Tspan2, Tspan2os, Nras, Trim33, Hipk1, Dclre1b, Ap4b1, Gm43064, Rsbn1, Gm42696, Magi3, ENSMUSG00000084653, Ppm1j, Rhoc, Mov10, St7l, Capza1, ENSMUSG00000105355, Cttnbp2nl, Inka2, Ovgp1, 2010016I18Rik, Dennd2d, Dram2,
Cept1, A630076J17Rik, Slc6a17, Strip1, ENSMUSG00000078604, Gstm5, 4933431E20Rik, Gstm1, Gstm4, Atxn7l2, Sypl2, ENSMUSG00000105961, Gm43099, Cfap276, Elapor1, Tmem167b, Clcc1, Gpsm2, Stxbp3, Prpf38b, Slc25a24, Gm19391, Gm19185, Rnpc3, Gpr88,
Cdc14a, Slc72a1, ENSMUSG00000106125, Slc35a3, Agl, Dpyd, Rwdd3, Gm9353, Tlcd4, ENSMUSG00000104902, Cnn3, Gm42928, Gm42929, Slc44a3, A530020G20Rik, F3, Gm43823, Arhgap29, Gm43157, Gclm, Fnbp1l, Pde5a, Sec24d, Mettl14, Ndst4,
Arsj, Camk2d, Ank2, Neurog2, Tifa, Ap1ar, Gm43653, Gm28543, Pitx2, Egf, Casp6, Etnppl, Ostc, Lef1, Lef1os1, ENSMUSG00000106268, Gm43116, Papss1, Ppa2, Gm43254, Cxxc4, Mir1895, ENSMUSG00000097911, Manba, Nfkb1,
1700030L20Rik, Lamtor3, Gm43689, Trmt10a, 0610031O16Rik, Gm16559, Metap1, Tspan5, Unc5c, ENSMUSG00000089737, Bmpr1b, Pdlim5, Gbp3, Gm43447, ENSMUSG00000106416, Sh3glb1, Clca1, Odf2l, Ddah1, Syde2, Lpar3, Ssx2ip, Spata1, Gng5, Prkacb,
Ttll7, Gm43573, Ifi44l, Gipc2, Nexn, Miga1, Zzz3, Msh4, Rabggtb, ENSMUSG00000065463, Gm43400, Acadm, ENSMUSG00000086708, ENSMUSG00000102322, Zranb2, ENSMUSG00000105834, Ankrd13c, Srsf11, Gm43486, Mos, Plag1, Chchd7, Penk, ENSMUSG00000085996, Sdcbp,
Nsmaf, ENSMUSG00000096388, Rab2a, Clvs1, ENSMUSG00000092724, Plekhf2, Gm11827, Trp53inp1, Ccne2, Ints8, Dpy19l4, Virma, Gem, Pdp1, 1700123M08Rik, ENSMUSG00000085027, Cibar1, ENSMUSG00000080359, Runx1t1, Tmem64, Decr1, Nbn, ENSMUSG00000084408, Rmdn1, ENSMUSG00000086017,
Nkain3, Usp45, Pnisr, Fbxl4, Ndufaf4, ENSMUSG00000081789, Bach2, Casp8ap2, Ankrd6, Rragd, Pnrc1, Rngtt, Gm11934, Slc35a1, Zfp292, Lingo2, Aco1, Tmem215, Dnaja1, Mir207, ENSMUSG00000095871, B4galt1, Spink4, Nol6, Ubap2,
Dcaf12, Myorg, Gm12405, Rpp25l, Arid3c, Dnajb5, Vcp, Tesk1, Ca9, Tpm2, Tln1, Creb3, Reck, Glipr2, Ccin, Clta, Gne, Zbtb5, 1700055D18Rik, Fbxo10, Exosc3, Dcaf10, Slc25a51, ENSMUSG00000088892, Shb,
ENSMUSG00000085876, Stra6l, Ncbp1, Tstd2, Xpa, Foxe1, ENSMUSG00000087383, Anp32b, Nans, Gm22247, Trim14, Gm16731, Coro2a, Tgfbr1, ENSMUSG00000098999, Erp44, Invs, Tex10, Pgap4, Slc44a1, Tmem38b, Klf4, Tmem245, Frrs1l, Epb41l4b,
ENSMUSG00000085654, Ptpn3, Txn1, Lpar1, Ecpas, Zkscan16, Dnajc25, ENSMUSG00000092345, Susd1, Gm12529, Ptbp3, ENSMUSG00000046145, E130308A19Rik, Inip, Slc31a2, ENSMUSG00000096713, Hdhd3, Alad, Gm11209, Mir455, Akna, Tmem268, Megf9, Gm11228, Rasef,
ENSMUSG00000085034, Kdm4c, ENSMUSG00000085482, ENSMUSG00000092829, Tyrp1, Lurap1l, Gm11266, Gm11268, ENSMUSG00000086293, Ttc39b, Psip1, Dennd4c, Rps6, Acer2, Slc24a2, Mllt3, Gm12631, Hacd4, Klhl9, Gm26566, ENSMUSG00000073809, Gm13286, ENSMUSG00000086074, Gm49890, Mtap

Transcription factor: Atoh1 (atonal bHLH transcription factor 1)
